Organism: Homo sapiens
Source: Harmonizome dataset GeneSigDB Published Gene Signatures
Set type: PubMedID
Association: gene-PubMedID associations by PubMedID of publication reporting gene signature
Measurement: association by data aggregation

Genes (46):
- APOBEC3B (apolipoprotein B mRNA editing enzyme catalytic subunit 3B)
- AURKA (aurora kinase A)
- AURKB (aurora kinase B)
- BIRC5 (baculoviral IAP repeat containing 5)
- BLM (BLM RecQ like helicase)
- BTD (biotinidase)
- BUB1 (BUB1 mitotic checkpoint serine/threonine kinase)
- CCNB2 (cyclin B2)
- CCNE2 (cyclin E2)
- CDC25A (cell division cycle 25A)
- CDC45 (cell division cycle 45)
- CDC6 (cell division cycle 6)
- CDCA3 (cell division cycle associated 3)
- CENPA (centromere protein A)
- CENPM (centromere protein M)
- CENPN (centromere protein N)
- CENPU (centromere protein U)
- DEPDC1B (DEP domain containing 1B)
- DIAPH3 (diaphanous related formin 3)
- E2F1 (E2F transcription factor 1)
- ESPL1 (extra spindle pole bodies like 1, separase)
- FST (follistatin)
- GINS2 (GINS complex subunit 2)
- GNG12 (G protein subunit gamma 12)
- H2AZ1 (H2A.Z variant histone 1)
- HJURP (Holliday junction recognition protein)
- KIF23 (kinesin family member 23)
- KIF2C (kinesin family member 2C)
- KPNA2 (karyopherin subunit alpha 2)
- MAD2L1 (mitotic arrest deficient 2 like 1)
- NTN4 (netrin 4)
- NUSAP1 (nucleolar and spindle associated protein 1)
- ORC6 (origin recognition complex subunit 6)
- PKMYT1 (protein kinase, membrane associated tyrosine/threonine 1)
- PRC1 (protein regulator of cytokinesis 1)
- PSMD7 (proteasome 26S subunit, non-ATPase 7)
- PTTG2 (pituitary tumor-transforming 2)
- QSOX2 (quiescin sulfhydryl oxidase 2)
- RACGAP1 (Rac GTPase activating protein 1)
- RRM2 (ribonucleotide reductase regulatory subunit M2)
- SNRPA1 (small nuclear ribonucleoprotein polypeptide A')
- TICRR (TOPBP1 interacting checkpoint and replication regulator)
- TK1 (thymidine kinase 1)
- UBE2C (ubiquitin conjugating enzyme E2 C)
- UBE2S (ubiquitin conjugating enzyme E2 S)
- YWHAZ (tyrosine 3-monooxygenase/tryptophan 5-monooxygenase activation protein zeta)

Set: 15899795-SuppTable3
Study: PMID:15899795
Link: http://genesigdb.org/genesigdb/signaturedetail.jsp?signatureId=15899795-SuppTable3
